# positive regulation of bone development (GO:1903012)

Organism: Homo sapiens
Source: miEAA, GO Annotations indirect mature

microRNAs (39):
- hsa-miR-532-3p
- hsa-miR-1226-5p
- hsa-miR-4698
- hsa-miR-335-5p
- hsa-miR-3154
- hsa-miR-193a-3p
- hsa-miR-6757-5p
- hsa-miR-4301
- hsa-miR-4510
- hsa-miR-8063
- hsa-miR-1236-3p
- hsa-miR-6130
- hsa-miR-7515
- hsa-miR-6129
- hsa-miR-429
- hsa-miR-607
- hsa-miR-200b-3p
- hsa-miR-6127
- hsa-miR-6516-5p
- hsa-miR-6849-3p
- hsa-miR-1323
- hsa-miR-6772-3p
- hsa-miR-6734-5p
- hsa-miR-6834-5p
- hsa-miR-455-3p
- hsa-miR-6133
- hsa-miR-155-5p
- hsa-miR-6750-5p
- hsa-miR-512-5p
- hsa-miR-3156-3p
- hsa-miR-6822-5p
- hsa-miR-2114-3p
- hsa-miR-6823-3p
- hsa-miR-6875-5p
- hsa-miR-6844
- hsa-miR-3126-5p
- hsa-miR-500b-3p
- hsa-miR-548o-3p
- hsa-miR-200c-3p
